# bronchial situs inversus

Organism: Mus musculus
Source: Mouse Genome Informatics, Mammalian Phenotype annotations of single-gene genotypes

anomaly in the asymmetry of the bronchi of the lung such that these structures on both the left and right side have the morphology normally seen on the opposite side of the body

Genes whose perturbation gives this phenotype (2):
- Ciroz (ciliated left-right organizer protein containing ZP-N domains): Ciroz<b2b1167Clo>/Ciroz<b2b1167Clo> PMID:39753129; Ciroz<tm1b(EUCOMM)Hmgu>/Ciroz<tm1b(EUCOMM)Hmgu> PMID:39753129
- Dnai1 (dynein axonemal intermediate chain 1): Dnai1<b2b284Clo>/Dnai1<b2b284Clo>

Identifier: MP:0011251
Parent terms: is a lung situs inversus
